Compound: Nepafenac
Species: Homo sapiens
Database: DSigDB
Evidence: text mining of abstracts

Genes named with it (1):
- RHO (rhodopsin): PMID 21926942, 21855758, 20175270, 22815642, 19897019, 24697218
